OCULOMOTOR-ABDUCENS SYNKINESIS
Rattus norvegicus, Rat Genome Database disease ontology annotations

This disease is an autosomal recessive disorder characterized by a specific anomaly of extraocular muscle movements involving the oculomotor nerve (cranial nerve III) and the abducens nerve (cranial nerve VI). Affected individuals show ptosis as well as elevation of the eyelid on ipsilateral abduction. The features indicate abnormal innervation of extraocular muscles and suggest synkinesis of the oculomotor and abducens nerves.

Identifier: DOID:9002297
Synonyms: OCABSN
Parent terms: is a congenital fibrosis of the extraocular muscles; is a cranial nerve disease
Evidence codes: ISO sequence orthology

Genes annotated directly (1):
- Ackr3 (atypical chemokine receptor 3): ISO from OMIM
